microRNA set: ACUUUCU
Species: Mus musculus
Database: miEAA, miRBase Seed family mature

microRNAs (1):
mmu-miR-6984-3p
